Kinase: GRK6 (G protein-coupled receptor kinase 6)
Species: Homo sapiens
Database: KEA3, PIPs library
Content: binding partners predicted by PIPs

Interacting proteins (9):
- BATF (basic leucine zipper ATF-like transcription factor)
- CHTF18 (chromosome transmission fidelity factor 18)
- FOS (Fos proto-oncogene, AP-1 transcription factor subunit)
- FOSL2 (FOS like 2, AP-1 transcription factor subunit)
- GGA3 (golgi associated, gamma adaptin ear containing, ARF binding protein 3)
- HGS (hepatocyte growth factor-regulated tyrosine kinase substrate)
- LIG1 (DNA ligase 1)
- MSH6 (mutS homolog 6)
- UNG (uracil DNA glycosylase)
